Transcription factor: GLI1 (GLI family zinc finger 1)
Species: Homo sapiens
Database: TFLink, small-scale evidence

Targets (71):
- EGR2 (early growth response 2): inferred by curator [TFactS_via_DoRothea, TRRUST]; PMID 18924150, 22761861, 29087512
- SPP1 (secreted phosphoprotein 1): inferred by curator [TFactS_via_DoRothea]; PMID 11719506, 22761861
- PDGFRA (platelet derived growth factor receptor alpha): inferred by curator [TRRUST]; PMID 29087512, 21135115
- NTRK2 (neurotrophic receptor tyrosine kinase 2): inferred by curator [TFactS_via_DoRothea]; PMID 18924150, 22761861
- BCL2 (BCL2 apoptosis regulator): inferred by curator [TFactS_via_DoRothea, TRED, TRRUST]; PMID 15520176, 22761861, 24739390, 21135115, 19074837, 17202159 and 2 more
- ITIH3 (inter-alpha-trypsin inhibitor heavy chain 3): inferred by curator [TFactS_via_DoRothea]; PMID 22761861, 11716497
- DNAJB9 (DnaJ heat shock protein family (Hsp40) member B9): inferred by curator [TFactS_via_DoRothea]; PMID 18924150, 22761861
- CCPG1 (cell cycle progression 1): inferred by curator [TFactS_via_DoRothea]; PMID 18924150, 22761861
- KANK1 (KN motif and ankyrin repeat domains 1): inferred by curator [TFactS_via_DoRothea]; PMID 18924150, 22761861
- TNFRSF10B (TNF receptor superfamily member 10b): inferred by curator [TRRUST]; PMID 29087512, 21135115
- MGMT (O-6-methylguanine-DNA methyltransferase): inferred by curator [TFactS_via_DoRothea]; PMID 18924150, 22761861
- IL1R2 (interleukin 1 receptor type 2): inferred by curator [TRRUST]; PMID 29087512, 16880536
- SLC19A1 (solute carrier family 19 member 1): inferred by curator [TFactS_via_DoRothea]; PMID 18924150, 22761861
- FASN (fatty acid synthase): inferred by curator [TRRUST]; PMID 29087512, 21135115
- PRPSAP1 (phosphoribosyl pyrophosphate synthetase associated protein 1): inferred by curator [TFactS_via_DoRothea]; PMID 18924150, 22761861
- DRG2 (developmentally regulated GTP binding protein 2): inferred by curator [TFactS_via_DoRothea]; PMID 11719506, 22761861
- SGK1 (serum/glucocorticoid regulated kinase 1): inferred by curator [TFactS_via_DoRothea]; PMID 18924150, 22761861
- ALCAM (activated leukocyte cell adhesion molecule): inferred by curator [TFactS_via_DoRothea]; PMID 18924150, 22761861
- S100A9 (S100 calcium binding protein A9): inferred by curator [TRRUST]; PMID 29087512, 16880536
- TST (thiosulfate sulfurtransferase): inferred by curator [TFactS_via_DoRothea]; PMID 18924150, 22761861
- GATM (glycine amidinotransferase): inferred by curator [TFactS_via_DoRothea]; PMID 18924150, 22761861
- CDK2 (cyclin dependent kinase 2): inferred by curator [TRRUST]; PMID 20647328, 29087512
- IGFBP6 (insulin like growth factor binding protein 6): inferred by curator [TFactS_via_DoRothea]; PMID 11719506, 22761861
- SYNM (synemin): inferred by curator [TFactS_via_DoRothea]; PMID 18924150, 22761861
- ASIC2 (acid sensing ion channel subunit 2): inferred by curator [TRED]; PMID 17202159
- MYO15A (myosin XVA): inferred by curator [TFactS_via_DoRothea]; PMID 11719506, 22761861
- TOM1 (target of myb1 membrane trafficking protein): inferred by curator [TFactS_via_DoRothea]; PMID 11719506, 22761861
- JUN (Jun proto-oncogene, AP-1 transcription factor subunit): inferred by curator [TRRUST]; PMID 29087512, 19219074
- CP (ceruloplasmin): inferred by curator [TFactS_via_DoRothea]; PMID 22761861, 11716497
- JUP (junction plakoglobin): inferred by curator [TFactS_via_DoRothea]; PMID 11719506, 22761861
- MYC (MYC proto-oncogene, bHLH transcription factor): inferred by curator [TFactS_via_DoRothea]; PMID 22761861, 16299030
- SOCS1 (suppressor of cytokine signaling 1): inferred by curator [TRRUST]; PMID 24058673, 29087512
- FOXA1 (forkhead box A1): inferred by curator [TFactS_via_DoRothea]; PMID 18924150, 22761861
- FOXA2 (forkhead box A2): inferred by curator [TRED]; PMID 17202159
- TP53 (tumor protein p53): inferred by curator [TFactS_via_DoRothea]; PMID 18924150, 22761861
- MMP13 (matrix metallopeptidase 13): inferred by curator [TFactS_via_DoRothea]; PMID 19095649, 22761861, 14691458
- MTUS1 (microtubule associated scaffold protein 1): inferred by curator [TFactS_via_DoRothea]; PMID 18924150, 22761861
- SOX9 (SRY-box transcription factor 9): inferred by curator [TRRUST]; PMID 17409199, 29087512
- H2AX (H2A.X variant histone): inferred by curator [TRRUST]; PMID 21860067, 29087512
- MYCL (MYCL proto-oncogene, bHLH transcription factor): inferred by curator [TFactS_via_DoRothea]; PMID 18924150, 22761861
- MYO1E (myosin IE): inferred by curator [TFactS_via_DoRothea]; PMID 18924150, 22761861
- BHLHE41 (basic helix-loop-helix family member e41): inferred by curator [TRRUST]; PMID 24165159, 29087512
- CXCR4 (C-X-C motif chemokine receptor 4): inferred by curator [TFactS_via_DoRothea]; PMID 18924150, 22761861
- PTCH1 (patched 1): inferred by curator [KEGG_via_DoRothEA, TFactS_via_DoRothea]; PMID 15087129, 11719506, 22761861, 27899662
- CCND2 (cyclin D2): inferred by curator [TFactS_via_DoRothea]; PMID 11719506, 22761861
- NPM1 (nucleophosmin 1): inferred by curator [TFactS_via_DoRothea]; PMID 18924150, 22761861
- MTSS1 (MTSS I-BAR domain containing 1): inferred by curator [TRED]; PMID 17202159
- PLTP (phospholipid transfer protein): inferred by curator [TFactS_via_DoRothea]; PMID 18924150, 22761861
- BNC1 (basonuclin zinc finger protein 1): inferred by curator [TRED]; PMID 17202159
- DARS2 (aspartyl-tRNA synthetase 2, mitochondrial): inferred by curator [TFactS_via_DoRothea]; PMID 11719506, 22761861
- NPDC1 (neural proliferation, differentiation and control 1): inferred by curator [TFactS_via_DoRothea]; PMID 11719506, 22761861
- EMB (embigin): inferred by curator [TFactS_via_DoRothea]; PMID 11719506, 22761861
- RGS16 (regulator of G protein signaling 16): inferred by curator [TFactS_via_DoRothea]; PMID 18924150, 22761861
- PRKCH (protein kinase C eta): inferred by curator [TFactS_via_DoRothea]; PMID 18924150, 22761861
- SLIT2 (slit guidance ligand 2): inferred by curator [TFactS_via_DoRothea]; PMID 18924150, 22761861
- FAS (Fas cell surface death receptor): inferred by curator [TRRUST]; PMID 29087512, 21135115
- TSC22D1 (TSC22 domain family member 1): inferred by curator [TFactS_via_DoRothea]; PMID 11719506, 22761861
- GOSR1 (golgi SNAP receptor complex member 1): inferred by curator [TFactS_via_DoRothea]; PMID 11719506, 22761861
- TH (tyrosine hydroxylase): inferred by curator [TRED]; PMID 17202159
- SMAD4 (SMAD family member 4): inferred by curator [TRRUST]; PMID 29087512, 24739390
- PDE4B (phosphodiesterase 4B): inferred by curator [TFactS_via_DoRothea]; PMID 18924150, 22761861
- SFRP1 (secreted frizzled related protein 1): inferred by curator [TFactS_via_DoRothea, TRRUST]; PMID 29087512, 17035233, 19930158, 22761861
- NKX2-8 (NK2 homeobox 8): inferred by curator [TRED]; PMID 17202159
- CCN1 (cellular communication network factor 1): inferred by curator [TRRUST]; PMID 29087512, 22056874
- S100A7 (S100 calcium binding protein A7): inferred by curator [TRRUST]; PMID 29087512, 16880536
- USP7 (ubiquitin specific peptidase 7): inferred by curator [TFactS_via_DoRothea]; PMID 11719506, 22761861
- AKT1 (AKT serine/threonine kinase 1): inferred by curator [TRRUST]; PMID 29087512, 23580656
- KIDINS220 (kinase D interacting substrate 220): inferred by curator [TFactS_via_DoRothea]; PMID 18924150, 22761861
- SH3GLB1 (SH3 domain containing GRB2 like, endophilin B1): inferred by curator [TFactS_via_DoRothea]; PMID 11719506, 22761861
- PVR (PVR cell adhesion molecule): inferred by curator [TRED]; PMID 17202159
- MUC5AC (mucin 5AC, oligomeric mucus/gel-forming): inferred by curator [TRRUST]; PMID 20972463, 29087512
